prolactinoma
Caenorhabditis elegans, Alliance of Genome Resources disease annotations

A pituitary adenoma which secretes PROLACTIN, leading to HYPERPROLACTINEMIA. Clinical manifestations include AMENORRHEA; GALACTORRHEA; IMPOTENCE; HEADACHE; visual disturbances; and CEREBROSPINAL FLUID RHINORRHEA.

Identifier: DOID:5394
Synonyms: lactotroph adenoma; lactotroph adenomas; Macroprolactinoma; macroprolactinomas; Microprolactinoma; microprolactinomas
Parent terms: is a functioning pituitary adenoma
Evidence codes: IEA electronic annotation

Associated genes (3):
- dbl-1 (Protein dbl-1): marker via orthology, IEA based on BMP4 (Hsa), Bmp4 (Rno)
- let-23 (Receptor tyrosine-protein kinase let-23;receptor protein-tyrosine kinase): implicated via orthology, IEA based on EGFR (Hsa)
- npr-8 (G-protein coupled receptors family 1 profile domain-containing protein;putative G-protein coupled receptor npr-8): marker via orthology, IEA based on Npy5r (Rno)
